Organism: Homo sapiens
Source: Harmonizome dataset Pathway Commons Protein-Protein Interactions
Set type: interacting protein
Association: protein-protein associations from low-throughput or high-throughput protein-protein interaction data
Measurement: association by data aggregation

Genes (366):
LARS1, LCP1, CYRIA, ATP1A1, HSP90AA1, HSP90AA4P, PLS1, ALDH1L2, KIF5C, PABPC4, SLC25A24, UBD, LMAN2, COPB1, DOCK8, FDFT1, GNAS, IPO7, XRCC6, RPS6KA3, DYNC1I2, ATL3, MCM4, SFXN3, ATAD3C,
SLC7A5, GRK2, DNM2, DNM3, PSMD11, NSF, EIF4G1, NCKAP1L, PSMD14, MYH9, OPLAH, PDHB, STAT3, OLA1, PLS3, FAR1, ESYT2, ALDH2, TRIM28, CAND1, MARS1, PRR4, DHCR7, UQCRC2, COLGALT1,
TRIP13, SCFD2, EEF2, WDR77, EIF3F, ATP5F1B, ERGIC3, HSPD1, COPE, VPS35, ACTN1, SLC25A12, PRKDC, SCAMP3, PCBP2, DNAJA2, HSP90AB1, PSMD1, STXBP2, EEF1G, RBBP4, PPP1CB, NRF1, MCM6, PSMD7,
SDHA, PRKCD, CARD9, SUMO2, ATP2A1, CLTC, PHGDH, AHCY, PDCD6IP, DARS1, SERPINB8, ACTG1, GRK3, GFPT2, AARS1, SART3, IKBKG, TARS1, KPNB1, DDB1, PSMD12, CCT2, CANX, DDOST, SERPINH1,
NCSTN, BUB3, PRMT1, UBA1, OTULINL, EIF4G3, PRKACA, COPG2, ESYT1, PSMC4, ATP2B3, IPO9, SCYL1, PPP1CA, BABAM2, PFKP, PDHA1, CAPN2, LPCAT2, NRDC, LPCAT1, CCT7, IKBIP, TUBB8, NCAPG,
GARS1, DCTN2, MYO1E, CAP1, ATP6V1B2, OGDH, ATP2A3, POLD1, VCP, NOMO1, PPP1CC, CYRIB, CNOT3, IMMT, PLAA, EIF3B, ATP6V1A, IKBKB, SEC23B, CAPZA1, COPB2, DNAJA1, UBC, SLC1A5, ILKAP,
AIMP1, TIMM50, CAMK2D, ACTN3, DHX15, NONO, KIF5A, PSMC5, EFTUD2, VDAC2, IDH1, PSMC3, CHI3L1, HNRNPM, IPO5, ERLIN1, MOGS, CLGN, TRAF6, SH3BP1, HSP90B1, IDH2, SLC3A2, DPYSL2, RPS6KA1,
GNA13, AP3B1, SURF4, XPO4, AP1B1, CCT5, CNOT11, EIF3D, MSH2, FASN, TRAP1, SQOR, PRKAG1, CCT3, DHCR24, DNM1L, SYNCRIP, CSTF3, PDIA6, ARHGEF2, ARHGEF7, EXOC5, CCT6A, LANCL1, PPT1,
DLST, ZWILCH, NEK9, PAICS, SUN2, CA9, TMPO, KLC1, DNM1, NDUFS1, CCT8, HSPA9, ADK, PABPC1, ABCD1, COPG1, RARS1, HSP90AA2P, ALDH18A1, TUFM, ATP2A2, DYNC1LI2, QARS, ATAD3A, ATP2B4,
ATP6V1H, EIF3H, ATAD1, EIF4A1, TUBB1, NUCLEOLIN, UBA7, HNF1A, GNAO1, CORO7, PSMD3, TNPO1, RNPEP, GMPS, TUBB4A, APEH, OGDHL, ACOT8, IMPDH2, DHX9, ATP4A, CYFIP1, HSP90AB2P, RRM1, BAG6,
XPOT, ATP1A3, KARS1, DNAJC9, ZMPSTE24, CAT, CYFIP2, GNAI2, KIF5B, ARHGAP4, ATXN10, PTP4A3, PCBP1, ERLIN2, TUBB3, SMARCB1, SCCPDH, AFG3L2, HSP90AB4P, GNAI3, ITGB2, VARS1, CARS1, PRMT5, IARS1,
MYO1F, AGPAT5, TNPO2, ACTG2, CUL4A, XRCC5, HNRNPH1, ELAVL1, HADHB, MAPK1, PPP2CB, EIF4A2, PRKACB, SF3A1, GNAT3, CPSF6, GSTK1, LRPPRC, MCM2, EGFR, TPP1, CSDE1, ELMO2, PTK2B, GALK1,
CDC37, ATG7, XRCC4, GFPT1, PLIN3, WASHC5, MTA2, SEC63, CSE1L, CNOT10, IPO8, CKAP4, GNAL, RPS6KA2, MYC, COPA, NIBAN1, FAF2, ACLY, CPT1A, KCTD12, RPLP0, PSMD13, ALAD, RNH1,
GART, EEF1D, PLOD1, ACTN2, XPO1, HADHA, HNRNPD, KTN1, PABPC3, SRPRA, USP15, CTPS1, SLC25A13, ACTN4, HNF4A, TUBAL3, PPA2, PFKL, HAT1, M6PR, XPO7, BZW2, ATP1A2, TECR, CUL4B,
KHSRP, PSMD2, UBE3C, PSMC6, ATP1A4, HNRNPR, FKBP8, CTPS2, GNA12, AP2B1, ATP2B2, LRRC8C, PSMD6, ATP2B1, PPP2R2A, HARS1

Gene set: HEATR3
HEAT repeat containing 3.  (NCBI Entrez Gene Database, 55027)
Link: http://www.ncbi.nlm.nih.gov/gene/55027
